microRNA set: phosphatidylcholine metabolic process (GO:0046470)
Species: Mus musculus
Database: miEAA, GO Annotations indirect mature

microRNAs (21):
- mmu-miR-3087-3p
- mmu-miR-1981-5p
- mmu-miR-7b-5p
- mmu-miR-223-3p
- mmu-miR-495-3p
- mmu-miR-669f-3p
- mmu-miR-3110-5p
- mmu-miR-362-5p
- mmu-miR-132-3p
- mmu-miR-5125
- mmu-miR-1192
- mmu-miR-22-3p
- mmu-miR-324-3p
- mmu-miR-181a-5p
- mmu-miR-30e-5p
- mmu-miR-136-5p
- mmu-miR-5127
- mmu-miR-3470b
- mmu-miR-150-5p
- mmu-miR-1971
- mmu-miR-149-5p
